Organism: Rattus norvegicus
Source: Gene Ontology annotations
Aspect: biological process
Evidence codes: ISO sequence orthology

Genes annotated directly (1):
- Gch1 (GTP cyclohydrolase 1): involved in, ISO

Further genes annotated to more specific terms (22):
Slc46a1 Mthfd2l Shmt1 Pcbd1 Shmt2 Aldh1l1 Tyms Mthfr Qdpr Atic Dhfr Pts Mthfd1-ps1 Mthfd2 Folr1 Mthfd1l Sardh Mthfs Spr Dmgdh Fpgs Mthfd1

GO term: pteridine-containing compound biosynthetic process
The chemical reactions and pathways resulting in the formation of any compound containing pteridine (pyrazino(2,3-dipyrimidine)), e.g. pteroic acid, xanthopterin and folic acid.
Identifier: GO:0042559
Synonyms: pteridine and derivative biosynthesis; pteridine and derivative biosynthetic process; pteridine-containing compound anabolism; pteridine-containing compound biosynthesis; pteridine-containing compound formation; pteridine-containing compound synthesis
Parent terms: is a biosynthetic process; is a pteridine-containing compound metabolic process
Child terms with annotated genes: tetrahydrobiopterin biosynthetic process (6); folic acid-containing compound biosynthetic process (19)
